GO term: mitochondrial transport
Species: Danio rerio
Database: Gene Ontology annotations
Description: Transport of substances into, out of or within a mitochondrion.
Identifier: GO:0006839
Parent terms: is a intracellular transport
Child terms with annotated genes: mitochondrial transmembrane transport (23); mitochondrial protein import pathway (18)
Aspect: biological process
Evidence codes: IBA biological aspect of ancestor

Genes annotated directly (1):
- flvcr1 (FLVCR choline and heme transporter 1): involved in, IBA

Further genes annotated to more specific terms (30):
slc25a38b, dnajc19, dnajc15, timm21, slc25a38a, timm10, mpc1, timm22, timm17b, tomm20b, sfxn5b, slc25a15b, tomm40, slc25a29, timm9, chchd4a, aifm1, agk, timm50, slc25a40, ucp2, timm13, romo1, slc25a39, grpel2,
sfxn5a, pam16, timm23a, mpc2a, sfxn4
